# Regulation of Ras family activation

Organism: Homo sapiens
Source: Harmonizome dataset PID Pathways
Set type: pathway
Association: protein-pathway associations from curated pathways
Measurement: association by literature curation

Genes (30):
- CAMK2B (calcium/calmodulin dependent protein kinase II beta)
- DAB2IP (DAB2 interacting protein)
- GRB2 (growth factor receptor bound protein 2)
- HRAS (HRas proto-oncogene, GTPase)
- KRAS (KRas proto-oncogene, GTPase)
- LGALS1 (galectin 1)
- LGALS3 (galectin 3)
- NF1 (neurofibromin 1)
- NRAS (NRAS proto-oncogene, GTPase)
- PLCE1 (phospholipase C epsilon 1)
- PRKCA (protein kinase C alpha)
- PRKCB (protein kinase C beta)
- PRKCE (protein kinase C epsilon)
- PRKCZ (protein kinase C zeta)
- RABGEF1 (RAB guanine nucleotide exchange factor 1)
- RASA1 (RAS p21 protein activator 1)
- RASA2 (RAS p21 protein activator 2)
- RASA4 (RAS p21 protein activator 4)
- RASAL1 (RAS protein activator like 1)
- RASGRF1 (Ras protein specific guanine nucleotide releasing factor 1)
- RASGRF2 (Ras protein specific guanine nucleotide releasing factor 2)
- RASGRP1 (RAS guanyl releasing protein 1)
- RASGRP2 (RAS guanyl releasing protein 2)
- RASGRP3 (RAS guanyl releasing protein 3)
- RASGRP4 (RAS guanyl releasing protein 4)
- RIN1 (Ras and Rab interactor 1)
- RRAS (RAS related)
- SOS1 (SOS Ras/Rac guanine nucleotide exchange factor 1)
- SOS2 (SOS Ras/Rho guanine nucleotide exchange factor 2)
- SYNGAP1 (synaptic Ras GTPase activating protein 1)

Link: http://public.ndexbio.org/#/network/397d91c7-6195-11e5-8ac5-06603eb7f303
